# lithium chemotaxis defective

Organism: Caenorhabditis elegans
Source: WormBase phenotype annotations

Animals fail to exhibit the same taxis behavior as control animals in response to lithium. In C. elegans, this is characterized by the failure to move towards lithium.

Genes whose perturbation gives this phenotype (8):
- che-1 (C2H2-type domain-containing protein;Transcription factor che-1): (allele) WBPaper00033467
- C32C4.16 (uncharacterized protein): (allele) WBPaper00033467
- mdss-1 (Recep_L_domain domain-containing protein): (allele) WBPaper00033467
- lsy-6 (ncRNA): (allele) WBPaper00033467
- F26D11.17 (ncRNA): (allele) WBPaper00042411
- che-7 (Innexin): (allele) WBPaper00042411
- gcy-14 (Receptor-type guanylate cyclase gcy-14): (allele) WBPaper00033467
- gcy-22 (Receptor-type guanylate cyclase gcy-22): (allele) WBPaper00033467

Identifier: WBPhenotype:0001057
Parent terms: is a cation positive chemotaxis defective
